Slender long bone
Homo sapiens, Enrichr library DisGeNET

Set type: genes associated with a disease
Resource: https://www.disgenet.org

Genes (31):
- ATP6V0A2 (ATPase H+ transporting V0 subunit a2)
- B3GALT6 (beta-1,3-galactosyltransferase 6)
- BRF1 (BRF1 general transcription factor IIIB subunit)
- CCDC8 (coiled-coil domain containing 8 subunit of 3M complex)
- CDC45 (cell division cycle 45)
- CDC6 (cell division cycle 6)
- CDT1 (chromatin licensing and DNA replication factor 1)
- COL1A1 (collagen type I alpha 1 chain)
- COL1A2 (collagen type I alpha 2 chain)
- CUL7 (cullin 7)
- DOK7 (docking protein 7)
- ERCC1 (ERCC excision repair 1, endonuclease non-catalytic subunit)
- FAM111A (FAM111 trypsin like peptidase A)
- GLE1 (GLE1 RNA export mediator)
- GMNN (geminin DNA replication inhibitor)
- KCNJ2 (potassium inwardly rectifying channel subfamily J member 2)
- MAFB (MAF bZIP transcription factor B)
- MGAT2 (alpha-1,6-mannosyl-glycoprotein 2-beta-N-acetylglucosaminyltransferase)
- MUSK (muscle associated receptor tyrosine kinase)
- NFIX (nuclear factor I X)
- NSMCE2 (NSE2 SUMO ligase component of SMC5/6 complex)
- OBSL1 (obscurin like cytoskeletal adaptor 1)
- ORC1 (origin recognition complex subunit 1)
- ORC4 (origin recognition complex subunit 4)
- ORC6 (origin recognition complex subunit 6)
- P3H1 (prolyl 3-hydroxylase 1)
- PCNT (pericentrin)
- PDGFRB (platelet derived growth factor receptor beta)
- RAPSN (receptor associated protein of the synapse)
- SCARF2 (scavenger receptor class F member 2)
- TBCE (tubulin folding cofactor E)
